MX2 (Homo sapiens): relations recorded in curated interaction databases

MX2 interacts with AK2 (BioGRID) [PMID 31536960]; ATRIP (IntAct/BioGRID) [PMID 25416956]; BMI1 (IntAct) [PMID 34316702]; CFTR (IntAct/BioGRID) [PMID 26618866]; CGAS (BioGRID) [PMID 30471916]; EHMT2 (IntAct/BioGRID) [PMID 25416956, 32296183]; EZH2 (BioGRID) [PMID 36517590]; FXN (BioGRID) [PMID 31536960]; PIAS2 (IntAct/BioGRID) [PMID 25416956]; PRDX5 (BioGRID) [PMID 31536960]; PRKN (BioGRID) [PMID 35256949]; RAF1 (BioGRID) [PMID 36244648]; RHOA (BioGRID) [PMID 31536960]; TXN (BioGRID) [PMID 31536960]; TXN2 (BioGRID) [PMID 31536960]; TXNDC12 (BioGRID) [PMID 31536960].